DGIdb Drug Targets 2026
Organism: Homo sapiens
Source: Harmonizome
Sets of proteins targeted by drugs by data aggregation

## [125I]SARAFOTOXIN S6B
Genes: EDNRA

## FP-1039
Genes: FGFR1, FGFR4, FGFR2, FGFR3

## BENTIROMIDE
Genes: HPN

## ANTICOAGULANT AGENT
Genes: FST, LEP, MPO

## 8-DEOXY-NEODYSIHERBAINE
Genes: GRIK1

## BIM 23023
Genes: SSTR3, SSTR5, SSTR2

## [GLN8]GNRH
Genes: GNRHR

## STREPTOKINASE
Genes: PLG

## ORAL AZACITIDINE
Genes: DNMT1, PARP1

## AMPEROZIDE
Genes: DRD1, CYP3A4

## COMPOUND 2G [PMID: 27390066]
Genes: ERAP2, ERAP1

## (S)-FTY720-PHOSPHATE
Genes: S1PR3

## GSK-3179106
Genes: RET

## NADROPARIN CALCIUM
Genes: SERPINC1, F10

## PD-L1/VISTA DUAL INHIBITOR P17
Genes: VSIR

## CBPD-268
Genes: EP300, CRBN, CREBBP

## DAROTROPIUM BROMIDE
Genes: CHRM5, CHRM4, CHRM2, CHRM3, CHRM1

## F PEPTIDE
Genes: FPR2

## SODIUM SULFATE ANHYDROUS
Genes: G6PD

## BL-1020
Genes: DRD2

## CORTISONE
A C21-steroid that is pregn-4-ene substituted by hydroxy groups at positions 17 and 21 and oxo group at positions 3, 11 and 20. (Chemical Entities of Biological Interest Ontology, CHEBI_16962)
Genes: PPY, HEXB, KCNA1, PLA2G2A

## SOS1 PROTAC 9D
Genes: SOS1

## MITAPIVAT
Genes: PKLR, PKM

## PEGINTERFERON ALFACON-1
Genes: IFNAR2, IFNAR1

## TECHNETIUM TC 99M SESTAMIBI
Genes: TG

## LEUCINE
Genes: CYP2C9, CYP2C19, CYP1A2, CYP2D6, CYP3A4

## HEXOCYCLIUM METHYLSULFATE
Genes: CHRM3, CHRM1

## HGS-1025
Genes: CCR5

## (R)-ZINC-3573
Genes: MRGPRX2

## OXYPHENCYCLIMINE
Genes: CHRM2, CHRM3, CHRM1, CHRM5

